DisGeNET Gene-Disease Associations
Organism: Homo sapiens
Source: Harmonizome
Gene-disease associations sourced from curated repositories, GWAS catalogues, animal models and the scientific literature

Urocanase Deficiency: UROC1
Stahl Ear: SALL1, SLC16A2
  The presence of a supernumerary, i.e. third, crus of the helix (FMA:61024) in the helix, arising at or above the normal bifurcation of the antihelix. (Human Phenotype Ontology, HP_0100015)
Periostitis: DPEP1, IL1RN, MATN3, TNC, TNFRSF11B
Simple Ectopia Lentis: ADAMTSL4, FBN1
Spondyloepimetaphyseal Dysplasia: B3GALT6, DDR2, RSPRY1, SIK3, UFSP2
  An osteochondrodysplasia that results_in abnormalities of bone growth located_in vertebral column, located_in epiphysis, located_in metaphysis. (Human Disease Ontology, DOID_0080027)
Drug Substitution (Abuse): ACE, COX5A, COX8A, CPOX, SGSM3
Psychogenic Polydipsia: AQP2, AVP
Mucolipidosis Ii Alpha/Beta (Disorder): GNPTAB, GNPTG, NAGPA
Unilateral Renal Dysplasia: BNC2, PIGN
Spheroid Body Myopathy: MYOT
Congenital Dilatation Of Ureter: ARID1B, PIGN, TBX18
Hip Infection: SMUG1
Reactive Perforating Collagenosis: AGER, DPP4
Eruptive Xanthoma: APOC2, LIPC, LPL, NF1
Van Maldergem Syndrome: DCHS1, FAT4
Mainzer-Saldino Disease: DYNC2H1, IFT140, IFT172, IMMT, WDR19
Punctate Keratitis: GJB2, NLRP1, PLEC
Sarcoma Of Mesentery: CBFB
Endometrioid Adenocarcinoma Metastatic: NKX2-1, TTF1
Howell-Jolly Bodies: FADD, RPSA, STIM1, TFRC
Adnexal Mass: ACR, ADAR, CRP, MUC16, RMI1
Neuroma, Acoustic, Bilateral: ACIN1, IFNG, LZTR1, NF2
Secondary Osteoarthritis: GZMB, IL1B, PRG4, TNF
Pancreatic Malabsorption: CELA3B
Triosephosphate Isomerase Deficiency: TPI1
  A glucose metabolism disorder that is characterized by chronic haemolytic anaemia, cardiomyopathy, susceptibility to infections and severe neurological dysfunction, and has_physical_basis_in the triosephosphate isomerase enzyme (TPI1) gene inherited as an autosomal recessive trait. (Human Disease Ontology, DOID_0050884)
Diencephalic Mesencephalic Junction Dysplasia: PCDH12
Myeloid Hyperplasia: FLT3, POFUT1, TLR4, ZFP36
  greater than normal number of nucleated cells of the myeloid lineage (a monocyte, granulocyte, or mast cell), found in blood or other tissue (Mammalian Phenotype Ontology, MP_0010373)
Protoporphyria: CLPX, FECH
Carcinoma Showing Thymus-Like Element: CD274, S100A9
Teratoid Tumor, Atypical: SMARCB1
